# glycine transmembrane transporter activity

Organism: Drosophila melanogaster
Source: Gene Ontology annotations
Aspect: molecular function
Evidence codes: IBA biological aspect of ancestor; IMP mutant phenotype; ISS sequence or structural similarity

Enables the transfer of glycine from one side of a membrane to the other. Glycine is aminoethanoic acid.

Genes annotated directly (2):
- Ntl (Neurotransmitter transporter-like): enables, IMP PMID:21298005; ISS PMID:21298005
- VGAT (Vesicular GABA Transporter): enables, IBA

Further genes annotated to more specific terms (8):
- blot (bloated tubules)
- CG13793 (uncharacterized protein)
- CG13794 (uncharacterized protein)
- CG13795 (uncharacterized protein)
- CG13796 (uncharacterized protein)
- CG31904 (uncharacterized protein)
- CG33296 (uncharacterized protein)
- GlyT (Glycine transporter)

Identifier: GO:0015187
Parent terms: is a neutral L-amino acid transmembrane transporter activity; is a carboxylic acid transmembrane transporter activity
Child terms with annotated genes: glycine:sodium symporter activity (8)
